Organism: Candida albicans SC5314
Source: Candida Genome Database phenotype annotations

Genes whose perturbation gives this phenotype (1):
- SIR2 (Sir2p): null, heterozygous diploid, classical genetics, defect in silencing of a reporter inserted at the rDNA locus PMID:18691183

Phenotype: silencing: decreased
Repression of transcription by altering the structure of chromatin, e.g. by conversion of large regions of DNA into an inaccessible state often called heterochromatin.
